# histone crotonyltransferase activity (GO:0140068)

Organism: Mus musculus
Source: miEAA, GO Annotations indirect mature

microRNAs (8):
- mmu-miR-410-3p
- mmu-miR-20a-5p
- mmu-miR-590-3p
- mmu-miR-132-3p
- mmu-miR-26a-5p
- mmu-miR-344e-3p
- mmu-miR-17-5p
- mmu-miR-344d-3p
